Organism: Homo sapiens
Source: miEAA, miRBase Seed family mature

microRNAs (2):
- hsa-miR-141-3p
- hsa-miR-200a-3p

microRNA set: AACACUG
